Disease: absence of fingerprints-congenital milia syndrome
Species: Homo sapiens
Database: GenCC gene-disease validity submissions
Identifier: MONDO:0007507

Genes (1):
- SMARCAD1 (SNF2 related chromatin remodeling ATPase with DExD box 1): supportive (autosomal dominant, Orphanet) PMID:26932190
